Set: Oxytocin
Organism: Homo sapiens
Source: Harmonizome dataset CTD Gene-Chemical Interactions
Set type: chemical
Association: gene-chemical associations by manual literature curation
Measurement: association by literature curation
A cyclic nonapeptide hormone with amino acid sequence CYIQNCPLG that also acts as a neurotransmitter in the brain; the principal uterine-contracting and milk-ejecting hormone of the posterior pituitary. Together with the neuropeptide vasopressin, it is believed to influence social cognition and behaviour. (Chemical Entities of Biological Interest Ontology, CHEBI_7872)
Link: http://ctdbase.org/detail.go?type=chem&acc=D010121

Genes (14):
- BCL2 (BCL2 apoptosis regulator)
- EGFR (epidermal growth factor receptor)
- FOS (Fos proto-oncogene, AP-1 transcription factor subunit)
- GDF9 (growth differentiation factor 9)
- HAS2 (hyaluronan synthase 2)
- MAPK1 (mitogen-activated protein kinase 1)
- MAPK3 (mitogen-activated protein kinase 3)
- MMP2 (matrix metallopeptidase 2)
- MMP9 (matrix metallopeptidase 9)
- OXTR (oxytocin receptor)
- PLCB1 (phospholipase C beta 1)
- PLCB3 (phospholipase C beta 3)
- PTGS2 (prostaglandin-endoperoxide synthase 2)
- TNFAIP6 (TNF alpha induced protein 6)
